Cutaneous abscess
Homo sapiens, Human Phenotype Ontology gene annotations

A circumscribed area of pus or necrotic debris in the skin (within the epidermis or dermis).

Identifier: HP:0031292
Synonyms: Skin abscess
Parent terms: is a Inflammatory abnormality of the skin; is a Abscess
Child terms with annotated genes: Perianal abscess (13); Recurrent cutaneous abscess formation (12)

Genes with this phenotype in their diseases (13):
- STAT3 (signal transducer and activator of transcription 3): hyper-IgE recurrent infection syndrome 1, autosomal dominant (OMIM:147060, 29/35); Autosomal dominant hyper-IgE syndrome due to STAT3 deficiency (ORPHA:2314, frequent)
- IKBKB (inhibitor of nuclear factor kappa B kinase subunit beta): immunodeficiency 15a (OMIM:618204, 2/4)
- IL6ST (interleukin 6 cytokine family signal transducer): hyper-IgE recurrent infection syndrome 4A, autosomal dominant (OMIM:619752, 4/11)
- CARMIL2 (capping protein regulator and myosin 1 linker 2): severe combined immunodeficiency due to CARMIL2 deficiency (OMIM:618131, 1/4)
- IL6R (interleukin 6 receptor): hyper-IgE recurrent infection syndrome 5, autosomal recessive (OMIM:618944)
- OTULIN (OTU deubiquitinase with linear linkage specificity): immunodeficiency 107 (OMIM:619986)
- XIAP (X-linked inhibitor of apoptosis): X-linked lymphoproliferative disease due to XIAP deficiency (ORPHA:538934, occasional)
- DCLRE1C (DNA cross-link repair 1C): T-B-NK+ severe combined immunodeficiency due to DCLRE1C deficiency (ORPHA:275, frequent)
- DOCK8 (dedicator of cytokinesis 8): combined immunodeficiency due to DOCK8 deficiency (OMIM:243700, 70/84)
- ZNF341 (zinc finger protein 341): hyper-IgE recurrent infection syndrome 3, autosomal recessive (OMIM:618282, 2/11)
- IL17RA (interleukin 17 receptor A): immunodeficiency 51 (OMIM:613953, 1/1)
- MPEG1 (macrophage expressed 1): immunodeficiency 77 (OMIM:619223, 1/1)
- PGM3 (phosphoglucomutase 3): PGM3-CDG (ORPHA:443811, very frequent)

Further genes annotated to more specific terms (22):
BTK, CTSC, CYBC1, ELANE, ELF4, G6PC3, GJB2, GJB6, IKBKG, IKZF3, IL10RA, IL10RB, LCP2, MAX, MNX1, NCF2, PSEN1, PSENEN, RIPK1, SEC61A1, TGFB1, UBE2A
